Gene list: subgenual (subcallosal) division of MFC (area 25)
Species: Homo sapiens
Database: Harmonizome dataset Allen Brain Atlas Prenatal Human Brain Tissue Gene Expression Profiles
Set type: tissue
Association: gene-tissue associations by differential expression of gene across tissues
Measurement: gene expression by microarray

High expression (1640):
XAB2, XYLT1, NFYC-AS1, EHD3, FRMD8, KRT71, HOXA9, CCDC184, CEP250, NATD1, SFXN2, OR2Z1, WDR81, SERPINB8, SIVA1, PGGHG, MGAT1, KREMEN2, AXDND1, GHRHR, KCNB2, NOP14, FN3K, MEPE, ZYG11B,
GEMIN5, SRSF6, UBQLNL, PCP2, GPR176, OR5M3, ITGB6, SAXO5, C9orf43, OR6K2, ADAMTSL1, TRIM23, CD24, ZNF706, PCDH11X, ADAM21, HRH2, OR2Y1, LINC02873, DUSP19, LRRC31, ENPP7, LANCL3, DOK3, OR4C16,
CDSN, SIAH1, RCVRN, CTF1, KCNQ1DN, CSAG3, HTR2B, NANOS2, SEMA6D, KCNG3, MGA, XRCC5, TNR, AMELY, BHLHA15, CCDC83, ZC3H12D, TNPO2, BAAT, SPANXN3, CALHM3, FAM184B, TTPA, GP6, CYP4Z2P,
NANOG, ATRIP, EHMT1, UBL4A, LPIN1, FLJ42627, USP32P1, GATC, SLC16A4, PCGF3, LOC388242, CLDN7, CREB3L3, CST7, TTLL2, USP20, PTPRU, SLC4A2, ZBED4, ADGRG5, CYP1A1, PGLYRP2, OR1N1, LINC02914, OR2G6,
SSX3, DDX3Y, DKFZP434A062, AREL1, ZBTB38, PCNX3, LIMS2, LINC00852, BRI3BP, IPMK, ZNF519, STKLD1, SOAT2, ATP13A3, ZBTB46, MYH2, SP2, PDILT, PAQR7, BMP1, IL25, DOCK4, BICRA, CREBBP, P2RX3,
ZNF441, EP400, DBX1, PMS2P9, PARL, SRGAP3, TUBAL3, TNNT2, CACNA1S, TSPY1, P2RY4, PLLP, SEZ6, TBX10, SPNS2, AANAT, OR2T33, DRP2, VWA3A, NAXD, DOT1L, TBC1D4, DNASE1L2, MBOAT1, SIRPG,
GJB1, OR6X1, ARHGAP27, COL23A1, LY6E, DNM1, SLC22A13, SEPTIN14, LRRC37A6P, CLCN1, DEFB123, MBOAT4, ZNF30, CCDC166, MGC34800, ZNF445, OR2T8, USP32P2, TRIM39, INSL3, SMARCA2, ARMC7, WFDC12, LRCH4, OR4X1,
FPR3, ZNF875, FAM53A, GGT6, SCNN1D, FABP12, KLHL21, LOC619427, REG3A, CCDC192, GHRLOS, GPR25, SLC29A2, LYZL1, MYOD1, NPSR1, MAGEA12, APOH, ITIH1, GGT8P, LRRC74BNL, SEBOX, YIF1B, PAFAH1B2, LOC644794,
CSF1, ARSD, SLC37A4, OPN1MW, ZNF263, DPRX, RBPJL, OR4D11, CXCL5, MT1F, TADA2A, SPDEF, THSD7A, GRK1, SIRPB2, OR7D4, NANOGP1, CLEC10A, PTGES2-DT, COASY, SYCE1, NFX1, EFR3B, PKD2L2, NELFA,
YIPF2, GPR119, KCNJ4, SMPD1, ANKK1, PRSS36, LONRF1, ILDR1, NMUR2, DPYSL2, CYP27C1, PROX2, TRPV5, CCNP, GNB4, LOC100131482, RHOU, PLXNA1, LHFPL5, NDST2, GPAT2, TDO2, ZSCAN5A, ZNF584, PAX8-AS1,
LHFPL7, GKN1, LINC00315, LRG1, PIP4K2B, SPAST, NIPAL1, TLK2, DNAH3, ATP4A, MGC45800, MEAK7, FBXO42, ADRB1, OR8G1, LMAN1L, DDO, FLJ32742, RAX2, SLC45A4, GAREM1, C4orf36, EEF1A1P24, LOC646938, SEPTIN12,
HAGLR, CNBD1, ESRP2, OR4A47, ALDH3B2, P2RY2, RUFY3, CLIP2, ACSM2A, SLC23A3, INE1, ZNF844, GZMK, GREM1, SPINK4, PRSS42P, SEMA4B, PLA2G2D, CAV3, PTCH2, TTC36, TUBA3E, GFRA1, OTOP2, TRIM68,
NKX1-2, RAET1K, CCDC158, GPR32, VGLL2, RGS21, PACSIN2, KLHL25, KIR3DL3, UGT2B10, MAPK8IP3, FAM90A27P, LOC100132304, YOD1, UGT2B15, OR8H2, OIT3, PI3, MYO1A, SMTNL1, CNPPD1, OOEP, C9orf153, CTXN1, TTTY13,
LALBA, PLBD2, MBD1, PAXIP1-AS2, SEPTIN3, RPL9, BAIAP2-DT, WWP2, HCAR3, ARFGEF1, IBA57, TPSAB1, RPLP2, POM121C, LTA, PLA2G4D, KRTAP9-4, SPANXN2, PRM1, ITGAL, TTC24, CENPO, KRTAP12-3, MED29, BTBD8,
KRTAP3-2, OR6C65, FOXD2-AS1, KRT32, INHBE, SLC31A2, SIRPA, SLC6A6, HES7, TRIM72, NCKAP5, LINC00205, ODF1, TAAR8, MYCN, ZNF805, SH3RF3-AS1, ZNF862, KIAA1549L, LY6D, DMRT1, CARNS1, TMEM43, C5orf47, CYP46A1,
OR2C1, MFSD2B, TPTE2P1, SSBP3, OPN4, ZNF182, SP7, ZC2HC1B, JUP, PPP1R11, PDXDC2P, USP43, ST8SIA2, ATP2C2, ZNF264, UCHL1, SLC25A45, PIANP, PHLPP2, RNF144A, GEMIN8P4, MUC12, KCNK7, SLC36A3, ANO9,
ZDHHC19, TMEM181, GPR15LG, STMN2, CCN5, ZMIZ1, C1QL3, ZFP69, EEF1A1P9, C16orf90, POMK, HRC, NTF3, EXO5, ETV6, LOC440934, GASK1A, OR10A6, WDR93, DUOX1, NPY6RP, TICAM1, KRTAP20-1, LINC01556, RXFP3,
OR2S2, CXCL17, SOFU1, MYO15B, CDKL1, PWP2, EVPL, ADAD2, NPR1, CATSPER3, HUS1B, ZSCAN22, DEFB130A, TSHB, IFNL2, DNM1P35, SBK1, AWAT2, E2F3, FLJ23867, MAGEA2, C20orf203, TMEM72, PCDHAC2, SPMIP8,
OR4C15, IRGM, KHDC1L, MEF2D, KRTAP10-3, CHD6, ZNF843, KRTAP15-1, DHRS1, NETO1, APOBEC3H, CDH16, UMOD, XIRP1, LINC01249, VN1R5, TNFSF9, OR5A1, LONRF2, KIF18B, CD96, ZNF662, ANP32A-IT1, COLCA1, TTLL8,
PCDHB17P, PDE4C, CYP2A13, STARD5, DIXDC1, KDR, COPG2, RIPPLY3, TMEM179, KRTAP4-12, KIRREL3-AS3, NPBWR2, LINC00324, LMX1A, OR8H1, LOC100128843, RXFP1, OR5K4, SCN5A, TMEM240, PSMD9, GCNT4, CBY3, OR9G1, ARHGEF28,
FOXI3, AJM1, NBPF7P, PRLH, NUDT17, LINC00474, PRSS57, OPHN1, TAS2R40, TPSD1, DNAJC16, ESX1, OR8D1, HDAC9, RANBP17, PAX8, TUBA3D, ZNF134, CDKN2AIP, SPATA46, SIRPD, GNA14, PLA2G2E, SNRK, TTC23L,
LACTBL1, BAHD1, HOMER2, LINC01465, TAS2R39, RAB38, OR5V1, SLC25A47, NAT2, IGSF9B, MESTIT1, PRICKLE3, CSHL1, LOC100130507, ZSCAN30, LOC100132147, MYOZ3, OR2AE1, HMHB1, ACTL9, LINC01011, CELA2B, MARCHF4, ESPNL, EOLA1-DT,
LBX2, OR4K2, AMOT, ZMYND15, PTCD1, CLASP1, COL6A5, TAS2R31, KDM5D, ZNF772, ASCC3, LY6G6C, FHL5, MAFG-AS1, NDUFB2-AS1, MOSPD2, EBI3, FLJ13744, LOC100128816, SLC17A9, EBPL, ARMC5, KLHL33, ATP2B2, TUBA4B,
HECW1, MLNR, CHRM5, STX3, STXBP5, MYADM, SCP2D1-AS1, KRT8P41, MRGPRG-AS1, KCTD2, LOC440570, FCRL2, MARK4, FGF4, OR1A2, OR8S1, FGF22, C6orf15, OR6C76, CYP1A2, S100G, PGC, EXOSC2, FAM234A, CLUH,
CNR2, CLEC4D, KLC3, PABPC1P2, OR10K2, FOXA3, HOXC12, KRT8, MAP1LC3BP1, FAM161B, CCDC120, ASB10, TMEM239, EVX1, OR5H6, KLK14, ZNF329, OR52B6, FAM222B, TSLP, SPMIP3, GJB3, ARHGAP6, KRT8P45, VPREB1,
WIPF2, PROSER3, MAN2B2, NFE2L3, CLCNKA, HOXC4, NPAP1, SH2D7, R3HDM1, IL38, TUBB1, NDST3, TAS2R41, DORIP1, DUSP21, HOXC11, UPK3B, PFKFB2, VSTM2L, EIF5AL1, FKBP6, PRO2012, OGFOD1, GRAP2, APOBEC3D,
MISP, PHACTR2, MPP4, AGXT, OR10H1, TNNT3, PRSS56, DPF3, ITLN1, AMDHD2, PITX3, RTP3, SLC35E4, LOC392352, CEBPE, MAG, LOC390760, GABRP, RASA3, LINC00957, NR0B2, HUNK, DEFB132, HERC3, KRTAP10-12,
KRTAP4-11, ZNF549, AMER3, ADAMTS16, CD1E, ICAM4, NR5A2, LINC02210, KLRG1, VPS13D, CATSPERE, CNNM4, PRB3, HOXB4, PRR25, C1orf198, RFX3, VPREB3, OR6N2, DMXL1, TNFSF11, MROH6, BEX2, P2RX2, SND1-IT1,
SIGLEC6, CMTM8, SLC6A5, TUBA3C, ARHGEF16, ANKRD30BL, IL7, NYAP1, KCNA1, GSG1, KLF17P1, SH2D2A, GGA2, ABL2, REXO4, G6PC1, LOC100132977, ARHGEF38, GRIN1, AGTPBP1, KRTAP10-2, KHDC4, SOX14, FAAP24, RIN3,
ZSCAN5B, SPRY3, LOC100287728, ADARB2-AS1, IFNL3, PVRIG, CDC50B, KRTAP10-6, XKRY, CATSPER4, PHETA2, TMEM198B, OLMALINC, PRAC1, RRH, C2CD3, NCR1, TTC27, BICC1, OR51M1, MAP3K4, MAGEA1, CEP72, SPI1, NPC1L1,
SELENOI, C9orf57, CR1, ZFP30, CETN1, MAN1B1, AARS2, L3MBTL4, PCDH10, TMEM74B, SHISA9, ZNF471, OR51Q1, PIWIL4, LCE1F, OR10A4, CDAN1, NCOR1, RGR, ZNRF2, AADACL3, THOP1, VWCE, LOC100289290, POLR1C,
CELA1, HSPA1L, TIRAP, NLRP11, NKX6-3, OR51G2, DGKD, LOC100133299, TSPO2, OR1G1, EFL1, TMEM278, PCDHAC1, ARFRP1, OR8D4, LINC00052, FNIP1, FOXR1, NMRAL1, PRDM9, ERC1, CAV1, GNB3, PLAGL1, ZNF16,
LINC00602, ITSN1, ZNF678, QSOX2, RPS25, AMN, ADAM32, KLRB1, SYVN1, SPRR1B, RLN3, ANKFY1, ZNF354A, RNF207, TEKT2, IFNA4, DHX34, KRTAP5-AS1, SLC2A14, SPINK7, F11, PSD3, NAA40, MYO7B, FOXE3,
C11orf42, SLITRK3, GDF9, ACR, MIEF2, NPFFR1, OR8B3, PRRC2B, CSN3, FETUB, EEF1A1P32, PTCRA, LIPI, RNF215, SPEM2, PRR13P3, FOXD4, ANKRD52, NPHS1, TFF1, KCND1, LCE4A, EAF1, ZNF546, TCOF1,
PCDHA8, SLC46A1, CCT8L2, ITGB1BP2, SLC16A10, SLC30A4, HSH2D, KLK6, SLC17A5, FBLN7, OR51B5, OR52W1, IFNA1, KRTAP6-2, ERICH6, SLC39A13, PLEKHG2, ETV7, AP5B1, FAM3D, SPDYE2, FAM151A, KDM7A-DT, GUCA2A, KERA,
FBXW12, CCDC73, SLC34A1, GPM6A, NEK8, ZDHHC8, ATP5MC1P5, MAS1L, C2orf69, TBX22, C8A, ZKSCAN4, ACKR5, NORAD, ABCC10, CIMIP5, DCAF13P3, TUBE1, NHLRC1, OR6T1, MEP1A, SAXO2, GPR135, TNFSF13, OR10C1,
ABCC11, LIPH, TMEM214, HEMK1, TIMM29, KLK12, KIAA1614, FAM178B, ZNF529, KLK11, FUBP3, SLC28A1, ARMH1, APC2, LHFPL2, TRIM71, HIVEP3, BSND, OPRD1, GPR152, DND1P1, NBPF4, LINC00473, COA6, CSTL1,
NWD2, GRM1, MFSD6L, GPX2, NECTIN4, LOC644135, CD300LB, ANXA8, SYNM, SCNN1B, TRPV1, ADCYAP1R1, RAD51AP2, C11orf21, DOK7, OPTC, CXorf65, ZNF775, NUMA1, METTL27, CD1B, C2orf42, MAB21L4, KNOP1, TUBBP6,
KRTAP4-1, H3-4, ATXN7L3B, SUPT20HL1, DEFB118, LOC100131943, TLX2, BCAR4, SSU72P1, DEFB126, WDCP, CEP126, TMEM154, ZFYVE28, P2RY10, LOC100132319, PODXL, CCDC169, RPS6KA6, ALOXE3, LINC00242, GHSR, CCDC42, LGI3, LYST,
RBP2, CYP11B2, MUC2, OR2A4, ZNF334, TIMM44, AGPAT1, CILP2, BEX3, PTPN22, KCNG4, DUSP13B, ABCA12, HCRTR1, CTRC, RNPS1P1, LOC401357, LSG1, HAP1, SLC22A10, ADAM19, CACNA2D3, SLC25A22, ZNF569, DUX4L3,
SCGB1C1, MAPK3, ZNF70, F7, LLGL2, HIPK2, FAT2, RANBP6, HTR6, LCE2A, F8, KRT35, IGSF3, HDAC6, PCDHGC5, NAG18, RPA4, EYA3, C22orf46P, STK31, S100A5, CD244, TCTN2, KCTD15, RNF6,
FAM161A, SPATA2, GPR142, ENTPD5, NRIP2, NPY4R, TUBA1A, ZNF827, TEDC2, MRGPRE, KIR2DS4, SLC36A2, STUM, IL2RB, GPSM3, TMEM105, GGN, SLMAP, ZNF142, PNPLA2, TMIE, PCDH8, MATN4, PPFIA2, KRT16P2,
LAX1, OR10G4, ANKRD33, GPR31, OR2J2, PFN4, GPHB5, CYP3A43, EIF5, NSFP1, AHR, PABPC3, GP9, SPANXN5, COX4I2, OR5P2, CEACAM16, GRIN2A, LOC100129104, SLC45A2, CEP15, TRPM5, OR6V1, TNF, DUS1L,
LARP4, DAGLA, SH3BP5L, FGD2, ADAMTSL5, FAM180A, EPOR, ZNF280A, HID1, TCERG1L, OR8B2, LOC100128288, COLGALT1, PRDM6, IL27RA, KRTAP5-2, EPN1, PTCD2, CR2, HLA-DRB3, AQP6, TMEM263, CAPN7, FAM220A, RNF151,
RAB4B, PYGO2, IGHG2, TMEM143, MRPS11, WFS1, DYNLL2, OSTN, KPLCE, OR6Y1, GDNF, MIP, TSSK1B, KLF14, GALNT6, PTPRD, LRRC55, BARX1, TCL6, NEUROG3, CNTN3, TERT, INTS1, IGFN1, PLA2G2A,
C1orf210, KRT80, NDUFC2, KRTAP21-1, HLA-DRB1, KRTAP12-4, EXOC3L2, PCDHB5, TUBAP2, SPOCD1, EMC10, TARM1, RGS11, BPIFB2, EOLA1, TGFBRAP1, GJD3, S1PR4, CTSE, INTS7, CACNG4, C17orf107, QDPR, TUBB2B, ACTRT1,
DDX19A, ZG16, LAT, RHO, IL17C, HMG20A, NBEAL1, TEX35, LOC646050, ZC2HC1A, LOC646517, DPPA5, MTCL2, ABCG4, SERPINC1, ANO3, SLITRK4, CRYGN, PIK3R5, CBX3P2, PBLD, LINGO4, SLC4A1AP, RBBP8NL, SUSD5,
SIX6, ASB15, KRTAP3-1, GJA8, KRTAP22-1, LOC100129434, KHDC1, GPR156, CCL5, OR6C74, OR2A1, RRAGD, GNL3L, FFAR2, TBC1D10B, SPDYA, OR5H1, CYP2D7, PSMB2, NBR2, ENTREP2, OR11H6, IFNAR2, LRRC32, EDC4,
FAM171A2, PRDM15, MBTPS2, PIK3C2B, TUBA8, KCNK15, KHK, PIGO, CC2D1B, OR2A2, LOC729173, JOSD2, TMIGD2, NXNL1, LINC00421, IRS1, FAM86JP, FLJ22184, CALM2, TMEM171, TMCC3, STX17-AS1, KISS1, LCE2D, SLC25A26,
IRGC, ATP4B, RABL2B, OR2B11, CD300E, DEFB4A, BLK, ALG11, ZNF609, B4GALT5, PERM1, PGK2, TUBA1C, VCX, ZNF879, TUBB7P, PIGX, TAPT1, AIFM2, REG3G, SPINDOC, GFRA3, PKP3, CALHM2, CFAP69,
BTNL2, RPL7L1, MRGPRD, PIK3C2G, CABP5, F9, SLC25A19, MAVS, KRTAP12-2, SLFN14, EIF4A1P6, OR4D10, PDE7A, AARS1, OR4D2, SUGT1P4-STRA6LP-CCDC180, CAMKK2, EGR3, ODF4, OR6M1, GIGYF1, SBF1P1, PRR29, SLC6A9, TRIM77,
DMRTC1, HLF, LOC100288315, MYRF-AS1, KCNK9, DEFB129, MZT1, VCX2, FAM106A, ZFP2, TMOD3, ATP7B, CCDC177, RPS16, OR1E1, PNPLA5, MRPS18A, PYY, NSMAF, CERKL, PP12613, ZPLD1, SIRAL2, DOC2GP, FLT3,
TMEFF1, ZNF883, CSRP3, TIGD1, ACTBL2, FAM13C, PDE6G, CYP2R1, GPR78, TGIF2LX, SNAI3-AS1, LINC01061, RDH14, MIA3, CGB2, KCNA10, CDH24, OR4D5, KRT38, C6orf47, TRIM42, MTMR6, GNA15, MAGI3, LINC02908,
PTP4A1, CACYBP, ALG1, LOC100132644, GAS8-AS1, OR14A16, CSRNP2, RARG, ABCC5, LDB2, CAMK2B, KRTAP10-7, DPH7, NGF, PRDM12, GRB7, FSCB, MEOX2, SIGLEC15, LAMP3, TOX3, ZNF513, CCDC185, KRTAP23-1, CFAP65,
BAZ1B, CYP24A1, PRSS58, EFNB2, ATG2A, PNPLA3, NEU2, MX2, MT1A, KLHL29, KRTAP5-8, LINC00319, B3GALNT1, TRIM2, ALS2CL, GPR35, LINC01096, ZNF444, CD300LD-AS1, RANBP3, ART3, CHMP7, LINC03122, FLJ11292, SEMG2,
MRM1, EFNB1, KIAA0408, UBE2DNL, KLHL30, XCR1, TGIF2LY, CELA3A, PSG9, ACTR3C, ANKRD40CL, GALNTL6, CPLANE2, ADGRF1, TNFAIP2, ELOVL3, KRT74, PPIL2, YPEL4, SUN1, CLN8, C2CD4A, TBKBP1, RCE1, LPAL2,
OR51D1, STAT1, HCAR2, FLJ38379, ANO4, MTNAP1, PCDHGA5, KAT6B, BCORL1, OR2M1P, ADAMDEC1, CST6, CAPN3, NPBWR1, FGF8, P2RY11, KLHDC7A, ILDR2, NTN3, MPO, C8orf48, ANKRD11, MRI1, SBK2, LINC02912,
CIMAP1A, FOXC2, EZHIP, NYX, FFAR4, PGBDF, TRAM1L1, SERPINA11, PPFIBP2, EPS8L3, NCCRP1, SSH1, ZC3H10, FUT8-AS1, TTC16, DLGAP2, HNRNPR, GGA3, CRISPLD2, SPOCK1, TXNDC2, PRR15L, TRH, CYP26C1, DEPDC7,
SMIM1, UTS2, DEPDC5, ECT2L, RHEX, NKX2-1, TONSL, FAM182A, PIP5K1P1, DCAF4L2, ADCY5, FBXO3, OR8G2P, ALOX15B, TRAF2, NPY2R, KRT31, CIMIP2A, KRTAP2-3, CCDC102A, SLC10A2, SPEM1, APH1B, SLC26A1, OR3A3,
MORC3, KPNA6, POM121B, DNAJB8, SIAH2, ZNF280B, KRTAP6-1, NSUN5, KRT33B, OR13C4, ATE1, CLDN4, PRSS54, C11orf40, SNX20, FBXO24, IL34, AP4S1, RGMA, PAX1, LIPA, MSL1, LCN1, POM121L12, ALPP,
KATNAL1, TMPPE, MASP1, MANEAL, ABHD17C, PSORS1C1, LYPD2, GPHA2, SGPP1, SLC39A5, KRTAP5-7, RAB1B, AKR1C4, ZNF833P, LOC284412, OR52L1, C19orf38, DRAXIN, GABRB3, TTC17, RPSA, ZDHHC11, RUNX1-IT1, STAG3L1, USP6,
SOCS2, PTER, SPATA31G1, GATA2, AGPAT3, NTRK3, RNF157, LOC440180, OR10G7, GNRH2, MIXL1, ISM2, PLAA, FLJ40288, FATE1, SAMD10, OR10Q1, C3orf80, HOOK3, LASP1, CT47B1, MIR22HG, FAM149A, ADSS2, NECAB1,
BCAT2, NHERF2, LINC-PINT, GUCY1A1, GPATCH3, RNF44, ANHX, LOC100130815, EEF1A1, DPYSL3, CEP85, SLC29A3, ZBTB42, LINC02907, SCARB1, OR6K6, AP2A1, PYROXD1, SLC25A34, CLDN19, SPRR2C, ICOSLG, PRDM13, CCR6, AQP7P1,
LOC100132261, LPCAT1, LOC150776, COLGALT2, MIR155HG, TSNARE1, DEFA5, MST1R, TTTY14, NRG3, KRTAP20-2, INS, BHLHE23, C19orf47, SPPL2C, DOK2, CLDN16, DTX4, MEIOC, SLC38A8, LOC400553, C2orf68, PPP2R2D, VSX2, HIVEP1,
LSR, VAV2, DYTN, MDGA1, SLC35F2, TBC1D17, KRT34, FAAP20, APOO, CFAP97, XPO6, HOXB6, INHA, PRR22, DAB1, TMEM63C, FTO, MAP2K7, NCR2, LOC730234, MOS, RRM2B, CYP4F12, MYLK3, KRTAP4-5,
GON4L, GABRA4, ZSCAN10, KRTAP5-11, PERP, HSPB6, ZNF99, AHNAK2, LAMB2P1, KRTAP9-2, FNDC1, TRPM6, ZNF267, OR10A5, RHOQP3
